# increased circulating creatine level

Organism: Mus musculus
Source: Mouse Genome Informatics, Mammalian Phenotype annotations of single-gene genotypes

increase in the amount per unit of blood of an amino acid that is found in muscle tissue of vertebrates as phosphocreatine and supplies energy for muscle contraction when metabolized

Genes whose perturbation gives this phenotype (1):
- Stat6 (signal transducer and activator of transcription 6): Stat6<tm1Gru>/Stat6<tm1Gru> PMID:12709397

Identifier: MP:0010064
Synonyms: increased circulating creatin concentration; increased circulating creatine concentration
Parent terms: is a increased creatine level; is a abnormal circulating creatine level
